Organism: Aspergillus nidulans FGSC A4
Source: Gene Ontology annotations
Aspect: molecular function
Evidence codes: IBA biological aspect of ancestor; IEA electronic annotation

Genes annotated directly (1):
- ANIA_04101 (arsenic resistance protein): enables, IBA; IEA

Genes annotated directly: enables, IBA (8):
ANIA_03948, ANIA_04287, ANIA_08248, ANIA_10604, ANIA_10984, glfB, gmt1, gmt2

Genes annotated directly: enables, IEA (10):
- ANIA_07250 (protein nha1)
- ANIA_04131 (uncharacterized protein)
- ANIA_02288
- ANIA_00581 (MATE family efflux transporter)
- ANIA_08100
- ANIA_05187
- ANIA_06870 (MATE family efflux transporter)
- ANIA_01290 (Kha1p)
- ANIA_01920
- ANIA_05035 (uncharacterized protein)

Further genes annotated to more specific terms (16):
ANIA_00471, ANIA_04064, ANIA_04904, ANIA_08274, ANIA_07287, ANIA_00218, ANIA_11037, ANIA_07351, ANIA_06986, amcA, ANIA_09472, ANIA_05821, ANIA_07510, ANIA_06387, ANIA_07173, ANIA_06412

GO term: antiporter activity
Enables the active transport of a solute across a membrane by a mechanism whereby two or more species are transported in opposite directions in a tightly coupled process not directly linked to a form of energy other than chemiosmotic energy. The reaction is: solute A(out) + solute B(in) = solute A(in) + solute B(out).
Identifier: GO:0015297
Synonyms: countertransporter activity; exchange transporter activity; solute:solute antiporter activity
Parent terms: is a secondary active transmembrane transporter activity
Child terms with annotated genes: solute:inorganic anion antiporter activity (2); succinate:fumarate antiporter activity (1); ATP:ADP antiporter activity (2); monoamine:proton antiporter activity (5); metal cation:monoatomic cation antiporter activity (12); citrate:2-oxoglutarate antiporter activity (1)
